TYRO3 (TYRO3 protein tyrosine kinase)
Homo sapiens, KEA3, HIPPIE library

Content: binding partners from HIPPIE

Interacting proteins (30):
A2M, APOE, AXL, CDC50B, CHRNB3, COPS5, CTDSP1, CTDSP2, FYN, GAS6, HDLBP, HSP90AA1, HSP90AB1, IKBKG, IPPK, KLK4, KRTAP10-3, KRTAP10-7, KRTAP10-8, KRTAP10-9, KRTAP4-2, LNX1, LPAR1, MDFI, PIK3R1,
PKM, PROS1, SRC, TNIP1, YES1
